microRNA set: DNA repair (GO:0006281)
Species: Rattus norvegicus
Database: miEAA, GO Annotations indirect mature

microRNAs (2):
- rno-miR-7a-5p
- rno-miR-7b
